Ubiquinone Dehydrogenase Deficiency
Homo sapiens, Harmonizome dataset DisGeNET Gene-Disease Associations

Link: https://www.disgenet.org/browser/0/1/0/C0342778
Set type: disease
Association: gene-disease associations curated from genetic association studies
Measurement: genetic association by data aggregation from genome-wide association and other genetic association studies

Genes (10):
- BCS1L (BCS1 ubiquinol-cytochrome c reductase complex chaperone)
- GSN (gelsolin)
- LYRM7 (LYR motif containing 7)
- MT-CYB (mitochondrially encoded cytochrome b)
- TTC19 (tetratricopeptide repeat domain 19)
- UQCC1 (ubiquinol-cytochrome c reductase complex assembly factor 1)
- UQCC2 (ubiquinol-cytochrome c reductase complex assembly factor 2)
- UQCC3 (ubiquinol-cytochrome c reductase complex assembly factor 3)
- UQCRB (ubiquinol-cytochrome c reductase binding protein)
- UQCRQ (ubiquinol-cytochrome c reductase complex III subunit VII)
